Organism: Homo sapiens
Source: DGIdb

Targets (5):
- ALDH1A1 (aldehyde dehydrogenase 1 family member A1): DTC
- EHMT2 (euchromatic histone lysine methyltransferase 2): DTC
- MAPT (microtubule associated protein tau): DTC
- NSD2 (nuclear receptor binding SET domain protein 2): DTC
- RXFP1 (relaxin family peptide receptor 1): DTC

Compound: DNDI1416917
